KDM2B 26808549 Chip-Seq K562 Human
Homo sapiens, Enrichr library ChEA 2022

Study: PMID:26808549
Set type: target genes near binding peaks of a transcription factor in ChIP experiments
Resource: https://maayanlab.cloud/chea3/

Genes (1673):
UBE2D1, MYOZ3, OSBPL7, ENTPD2, RAC3, PMP22, SHANK1, RHBDF1, NRIP3, ASPNAT, TBC1D22B, CFD, OR1F1, DECR2, SLC9A1, VWA1, ZNF641, IFT140, GPC6, NPL, PPL, FBLIM1, L3MBTL2, MAP3K6, ARID1B,
CHST11, BDH1, RBM47, ZNF706, HIP1R, DCAKD, PTGER4, DLL4, TATDN2, PLK3, RNF4, HK2, GPBP1, MED18, PIK3CD, SETD3, MAN2B2, SLC38A1, CAPZA2, SLC2A1, ERN1, TFB2M, CCNF, ADIPOQ, SMAD3,
HRK, COL11A2, SBK1, LRRC8D, GPRC5C, NFIL3, STC2, ANKRD33, TPRG1L, HMBS, WNT7B, MAPKAPK2, EP400, KCNN1, ACD, PRDM12, S1PR2, RIMS3, NFE2, RUNX3, FKBPL, EPPK1, ADIPOR1, BSG, ZNF213,
GNG12, EGR2, LHX9, GAL, PYY, CD83, PHF13, TRIM71, DUSP5, VAMP3, EXOSC2, TNFSF9, SPDEF, SYDE2, NAP1L1, SYT11, GJD3, NPHP4, SLC12A7, HTR6, PSAP, ZNF92, CDCA8, BMP2K, SLC19A1,
TBKBP1, LYST, NME2, TAL2, AIF1L, RGS7, NCOA1, PPP1R14B, ANKMY2, SLC25A37, CLPTM1L, STK35, HS3ST3B1, DUS3L, VASH2, LHFPL2, APLP2, TPSD1, PNPLA2, LDLRAD3, ARID5B, AXIN1, DAGLA, REM2, PTGES,
FOXK2, CTAGE1, SDC1, B3GALNT2, KIAA0513, PDE4A, TGOLN2, IER5, PELI2, ITPR1, ACHE, ZIC5, BHLHE41, SLC25A1, TFEB, C2CD4C, ABCG1, NUP210, GYPC, ST8SIA6, BACH2, CYP26B1, SERINC5, SIN3A, SPPL3,
HES1, ATP1B1, GALNT1, RAB40C, LPIN2, PYGO1, APPL1, HS2ST1, HAAO, UTRN, DDI2, SHH, MEGF6, ASCL2, TMCO4, PIK3C2A, SAMD14, ATG5, PDGFRA, PIP5K1C, IL15RA, METTL9, NR4A2, CITED4, TMEM9,
NXNL1, KRTDAP, BAIAP3, PHF21B, ZFAND3, CRTC2, CAPRIN2, PSMD8, TOB1, BEND6, POU3F1, ZNF114, SLC37A1, MANEAL, FIGNL2, VGF, ZNF629, SP9, PDIK1L, MXRA7, B3GNT9, TMEM129, CRYAA, PPM1D, PKDCC,
NRL, KRT7, CLSTN1, COL18A1, PITX1, PSD, KLF6, CYB561, L3MBTL3, ZNF718, MEIS2, EGLN1, NEO1, TIRAP, CLCN2, SNED1, BLOC1S3, RCOR2, NSD1, CBX8, ATP13A3, GRINA, ZNHIT3, SLC35H1, PRAM1,
SIM2, MPHOSPH6, SMAGP, ADD1, NFIX, GPHN, RASSF8, EPB41, SP6, KIF7, SLC30A1, ANKRD52, GNS, SLAMF6, DYNLT1, MLXIP, ATAD3A, ITPR2, BEND7, ZNF251, STMN1, ABCB10, PTPRU, POM121L2, NKD2,
MAK, TRIB2, RCC1, ZBTB43, FHDC1, IQSEC1, RUNDC3A, PLD4, FOXD3, EFNA1, TMEM51, UAP1, NARF, BHLHE40, EVX2, WDFY2, PDGFA, TUBB2A, TIMM8B, STK32C, SEC14L1, BMS1, TTC31, ERICH1, LY6E,
TET3, THAP7, RIPK1, EIF4G3, VPS13D, TMEM54, REEP6, LAMA5, NKAIN1, ZNF697, RABAC1, RHOBTB1, HECTD3, EPS8L2, FAM81B, IMPA2, SRM, NPAS1, TMEM63A, SLC5A5, CORO2A, KLHL25, KIF17, NFIA, TMEM120B,
RTN4R, ARHGAP22, CACNA1H, CLEC16A, SOX4, IGFBP6, NEK7, POGK, NFAM1, NBL1, ZC3H12C, SUPT3H, L1CAM, CHRNA4, FBXO32, PEA15, SLC8A2, IRX5, PTPRF, GARNL3, FTL, MAGI3, PRDX6, PFKFB3, CREBBP,
C2CD2, DHH, TCF3, WT1, RTN4RL2, MAPK1, POU6F1, QSOX2, F2RL3, KDM5B, MUC12, GATA4, NPHS1, NFE2L3, TMEM198, HNRNPUL2, LBX1, SDC3, ERMN, AXIN2, SESN2, NFKBIZ, FAM171A1, HES7, PFKP,
TBX15, HNRNPU, ADCY3, DDHD1, HSPG2, DDX20, MMP17, RERE, CC2D1B, SGPP1, FJX1, MAP7D1, PDE4DIP, FOSB, LHX5, LARP1, DBNDD1, NHSL3, FLVCR1, GFPT1, FLT1, THAP3, PHLDA3, XTBD1, PPM1F,
SYT7, FKBP5, INSM2, HP1BP3, SOAT1, SAMD5, TLE3, MDK, STH, SPATA12, FEZ1, SFMBT1, DUSP8, SLC1A4, MEX3D, MNX1, TNRC18, RARG, TRIM65, COMTD1, GATAD2B, RHBDL3, NCOR2, HEG1, SLC26A1,
SYNPO, KDELR3, FHOD1, LFNG, NADK, ACOX3, HOXC13, CDON, PPP2R2C, CHAC1, DEDD2, ERRFI1, PKIG, IER2, GPSM2, DYRK2, BAHCC1, SDF4, NCOA2, CTBP2, FAM135A, UTP14A, MEN1, OAZ1, EXTL3,
TBCC, SLC23A2, ERBB3, PALM, RPP25, TNFRSF18, URGCP, NAV1, FOXO1, KDM1A, MYO5A, MARCKSL1, POU3F2, IL4I1, ST3GAL4, SSBP3, OBSCN, NR4A1, PAM, CXCL12, MMP9, ATP13A2, COL6A1, MAD2L2, FUCA1,
CUL2, ALDH2, SLC2A13, NETO2, CRYBG3, PLEKHG2, CRTC1, BNIP3, ROPN1, CBS, KIF1B, SFXN5, DUSP10, AZIN1, CDCP2, BRD1, LRP2, ADAM15, FAM181B, PITPNM2, WNT16, PTH2, CD247, ABHD15, HES5,
MAP3K1, ARHGAP29, SLC43A1, CLSPN, CBFB, KLHL2, HEY2, KLF5, OLFML2B, EFNA2, STOX1, MGAT5, DSTYK, SYT2, CEP135, USP43, HCFC1R1, MAN1C1, GPR132, SOCS3, HCN4, KNDC1, PTK2, TMEM106A, NLRC5,
SLC29A3, CKAP4, PTPDC1, PGD, GADD45B, PHLDA1, NANOS1, DNM3, ANO1, REPIN1, TEX15, KANK3, RELB, TMEM59L, SH3PXD2B, FBRSL1, WNT3, LRRC24, TMEM52, CRLF1, MACC1, AAAS, N4BP1, LRFN3, ADM,
PHF3, EPHA10, ARID1A, BMI1, SGMS1, TCTN1, DYRK3, ZSCAN20, SIRT7, KCNA2, RCC2, CIRBP, NEUROD2, FOXD1, NGFR, LRRC8C, CSPG4, LBR, ZMIZ1, DYNLL2, COL2A1, GAN, ARHGAP12, LMO4, SAMD1,
CNR1, FGFR3, HAGH, ELL2, LMNB1, PDIA6, PHACTR2, KDELR2, TNFRSF25, VAV2, VPS28, DHCR24, ZNF423, UNCX, SEMA6B, RNF138, NXN, TRIM62, PTP4A2, CREB3L1, ST3GAL1, MCF2L, BCL11A, CD34, PARS2,
LRRTM1, IL6R, ROCK1, CAMTA1, OPA1, CCNL1, PRPH, NXPH4, OPN3, CDKN1C, PROKR1, ATP8B2, ACTG1, DNM1, LHB, PIM1, MGAT1, SPEN, ADCK2, PPA1, DRGX, CEND1, TES, CAMK2N1, NR2F6,
PLCB2, LMTK3, FPGS, SLC29A1, MKRN2, ZNF280B, PHLPP2, GLIS2, DGKZ, ST3GAL3, LRRC10, LCMT1, SFT2D3, BARHL2, MYC, DDIT4, INSRR, GNPTG, PARD6B, SNAI3, OLFM2, PAX7, HMGN2, CHMP6, PTP4A1,
FAM53B, SERTAD2, RPS6KA1, PRKCZ, IGDCC3, SLC3A2, AIDA, MRC2, SLC4A2, PTCH1, MLX, FSTL3, OSBPL6, FOXL2, SLC44A5, NR2C2, SPRED2, EPB42, SLC16A6, KIF2C, COQ7, HDDC3, B4GALT2, CPNE5, MRPL20,
AHNAK, VEGFA, FAM20B, ACOT11, SCN8A, CDKN2C, PRDM2, ELF3, SYNC, MAN1A2, EXPH5, ADRA2B, SOX18, EPHB2, ANTXRL, WDR24, KCNC1, SHF, YAP1, SOX21, SMAP1, JAG2, TMEM167B, IPO13, CD248,
LAPTM5, EGLN3, PCSK6, ZNF362, NOTO, EPS15L1, PTH1R, CNOT10, SMUG1, ACTB, TESK2, TTC22, ABAT, PRR7, STT3B, MEAF6, CARHSP1, TANC2, KRAS, CTNNBIP1, UNC5B, PUS7L, KLHL21, GP1BB, QSOX1,
KCNK13, EDARADD, BAIAP2, FGF9, VPREB1, PHTF1, CROCC, RALGPS2, HLCS, TBC1D16, BAMBI, GTF2H5, COX4I2, CRIP2, ZNF664, FBN3, TYRO3, CMTM3, MPZL1, ZDHHC11, PLEKHN1, ESAM, SCAND1, KCTD15, PI4K2A,
INPPL1, SRGAP1, BRD3, KCNS3, AMIGO2, BCR, NPR1, DNAJC6, AMOTL1, RFX2, LNPEP, PLXNC1, ATP2A1, SACK1H, PLAU, CTDSPL, SEMA6C, ABCB9, TCP10L, CDK6, PACSIN3, SYCE1L, APBA2, OTP, ZBTB8A,
ARHGEF11, ISYNA1, ID2, GNAL, SLC16A9, CCDC85C, HES2, DGKH, UTP18, LHX3, GPRC5B, ZNF496, MIIP, CDKL5, ANKRD53, CDCA7, NLRP12, FGFRL1, TSEN54, LYL1, ITGA2B, REXO4, BNIP3L, CDH15, TGIF1,
MAZ, ANKDD1A, TRADD, PCMTD2, ITGB2, SLC45A1, KLF2, SMAD7, BBC3, TIMP2, PHF19, ATXN1, GPR137B, PARP1, CALCOCO2, RCBTB1, HERC1, NARS2, HHEX, ELAVL3, CBFA2T3, TNRC6C, LRP4, MIDN, SHISA7,
HES4, EGFL7, ADAM11, SRL, PANK4, SCRT1, PUSL1, DLL1, DNAJC22, ARHGEF19, NBPF1, HOXD3, ZBTB7A, SH3BGRL3, VPS52, SCYL1, SPIRE1, VCL, MEF2A, MUC20, LZTS1, SLC27A3, ATP2B4, CASKIN1, VAMP1,
ZBTB32, ELOVL1, SEC22B, PAQR4, DNAH5, CREG1, TSEN15, HPCA, MMP25, VPS37D, ABR, RAI1, EFNA3, SAMD11, ENC1, HTR1D, TET1, CYP11A1, PRPS1L1, RC3H1, SHC2, WDTC1, KLHDC8A, B4GALNT1, EDN2,
LAMP3, WAC, UBAC1, EFNB1, LEPROT, CRELD1, DYSF, MMP15, PRKAG2, WNT4, TRPC3, RASIP1, IRF2BP2, BCL2L11, BCAR3, SUMF2, VPS37B, AMIGO1, TFAP2A, HSPB1, CACNA1G, SESN1, HES3, PARP10, TOR3A,
FUT4, ACVR1B, SCN4B, ATG16L2, PAQR5, ITGB4, CGRRF1, KIF25, SOX8, RXRA, LTBP4, GNAI3, CDH22, RNPEP, DMXL2, CXXC5, SPTAN1, ESPN, RAB36, CHRM1, G0S2, PI4K2B, KDM2B, LOXL3, CCNE1,
DLC1, FGD4, WDR86, ZBTB1, EPC2, PAX2, CLIC4, ZNF622, SMYD2, RNF19B, RNF166, MICB, ZCCHC24, SLC6A12, GPR84, HOXC12, BTRC, ROBO3, VGLL4, EMX1, ASAP3, ZBTB7B, SLC38A8, NRBP2, ABCG4,
KBTBD8, CUX1, POFUT2, EPHA2, SYNJ2, TEAD3, PGPEP1L, E2F2, SPNS2, USP33, SIK2, CDC42, CHURC1, PPP1R1B, SPAG1, CHRD, RAB3IP, CASZ1, ARID5A, ZSWIM6, NFATC2, DENND4A, MRPS34, PLEKHG6, TACC1,
SMARCD3, PUM2, PPOX, TECPR2, SLC18A2, DCAF6, SH2B2, P2RX2, PLXNA4, GNB1L, FZD9, AKAP7, FZD7, ACOXL, KIF26B, TRIM36, SLC12A6, ZFHX3, FRMPD1, FAM76A, PRDM11, PDGFB, ING1, EGR3, PTPRS,
SEMA4F, TLL2, FBXL16, ZNF608, OR2V2, PTPN12, PNPLA8, ADPGK, GMCL1, KATNA1, SORT1, GRHL3, SPHK1, DGCR6L, DENND3, TDRKH, PSD2, NOM1, CYTH2, IGF1R, TUBB6, CLCF1, PTMA, TUBB3, LHX2,
CHST5, IMPDH1, DIP2A, EHD4, EBF4, B3GNT4, SMAD6, PACSIN2, RAI14, ZNF467, CSF1, ADCY4, SEPHS1, ALDH9A1, PRSS38, POU2F1, GADD45A, FOSL2, RRAGC, RPL28, MAML3, FHAD1, LHX4, ZNF319, STX3,
LRRC37A, SFN, EIF4EBP2, SLC1A5, ZDHHC18, LPGAT1, EEIG2, AGPAT4, ATP8B1, TARBP1, LBH, WDR37, KLHL17, HPCAL1, TBC1D2, MED15, ARID3B, CBX4, STK11, TP73, DNAJC7, WNT1, GLUL, HIVEP3, FSCN1,
PTTG1IP, KCP, FER, LIN9, CALM1, ARHGAP21, GRM8, LRP3, UBTD1, SKI, SIRT6, HAGHL, PRR18, PPP2R5A, USP48, CTR9, CCNO, DNAJA2, HES6, FGL1, RBM45, HS6ST1, MATK, LAMC3, RCN3,
SIK1, TP53INP2, GALNT9, S1PR1, SSR1, ZSWIM5, CELSR2, RBPJL, GRB2, PRKCA, PFN3, ZNF469, ULK4, NFIC, OTUD3, UBP1, RARA, MAN2A2, FOXD2, ACSS2, ATP1A3, CMTM4, CRTC3, BHLHA9, HELZ,
TMEM65, FAM78B, ATP1A1, ZFYVE28, FNDC5, SERINC2, TMEM106C, SLC22A15, LMNA, PCDH1, INSIG1, RRAS2, PABPC4, KCNK1, SLC16A1, RNF149, ACVR2A, CDK14, ZFP36L2, TGFBR3, DLG5, LMF1, RBM17, ARHGDIA, PPFIBP2,
USP7, IPMK, PRMT6, SLCO2B1, SCARF2, ALPL, TCFL5, SPTBN2, SLC25A33, ASAP1, USP20, TOR2A, TBC1D7, RELN, KLF14, ID3, TIFAB, FZD3, LRP8, GNB5, FMNL2, SLC22A7, TRIM29, PRDM1, AIFM3,
SOCS7, MAPRE2, NPBWR2, CALML6, SLC45A4, NXPH3, BIK, IER5L, FAM131C, PHC2, KLHL23, ABL1, NR3C1, CDC42EP3, ZNF800, LRP1, ENAH, TTLL7, TIGD2, TMEM151B, RHEB, CCDC88B, PRDX1, ZNF488, NRF1,
ACAP3, SCMH1, WDSUB1, HLTF, MOV10, MEX3A, GNB1, HNRNPF, EN1, NPDC1, DENND5B, NR5A1, FBXO2, TTLL12, CBX7, EIF2AK3, NKD1, CRYBA2, COMP, SHROOM1, SLC32A1, KRT77, NRARP, IQGAP3, RASGRP1,
BMP8A, SLC9A2, DNAH9, TMEM201, LYPLAL1, LMX1B, GRPEL1, PTTG2, PRKACB, VSNL1, FIBCD1, TPCN1, QKI, CTNNB1, TRIB1, PDE7A, FLYWCH1, BBS5, RPAP2, LUZP1, IFFO2, CHD1, WHAMM, MAPK8, MGST3,
ACTN1, LHX1, CECR2, AFF1, RAPGEFL1, ALDH1A2, FDX1, UBE2H, PEX10, GPR153, PLEKHG5, DOT1L, CLIC6, RBM15, ZNF778, MEGF11, PRRX2, TM6SF1, FN3KRP, JARID2, MCF2L2, GAD1, ZBTB16, RHOBTB2, B3GNT6,
CD8A, VSIG10, LCN12, CXCR4, FOS, ZYG11A, NTNG2, VEZF1, KCNK15, ZBTB46, SYT3, PCSK9, UBE2J2, PITPNM1, DHDH, CPXM1, REEP3, RGS12, PLXND1, MBTPS1, CTDSP2, FGF22, CAMK1D, ELOVL3, STON2,
DPF3, MSI1, ALDH4A1, PAQR7, RNF187, NIN, FGFR1, TRIM56, PDZK1IP1, ARHGEF16, HNF1B, ZNF77, ONECUT3, PACS2, ARHGEF10L, SPATS2L, NOTCH3, EN2, MRPS33, PSD4, AHDC1, TAL1, TMCC2, THRB, SNTB2,
UCK2, CCND1, PPP3CA, PSMG4, CAPN9, HOXD8, PCDH9, MAST3, DBNDD2, EMILIN2, CNNM3, ARHGAP5, BATF3, SLC4A1, GNG3, HCN2, MYO1C, BCOR, NKX2-5, TAC4, TAB2, GCGR, PAX6, NPC1, PIM3,
CDHR3, GLIS1, UBC, HTRA3, PCBP3, ARHGAP23, HAPLN2, ECE1, IL24, KCNC3, GATA6, FAF1, DNAH17, FNBP1L, TNK2, RNF130, PINK1, HIRA, ADCY9, STK40, CHD5, LEMD2, EXOC2, RAVER2, TSPAN4,
PLCB3, PHLDA2, AKT3, MYO1D, TSPAN18, GNAZ, WNT2B, TRIM7, PGBD5, SCNN1D, ZBTB9, NRN1, CHRM4, POFUT4, ZBTB40, CDC23, GNAS, ZFPM1, RBMS1, MEIS1, ST3GAL5, ACVR1C, GXYLT1, PRKAB1, CKB,
TBX1, PTGER3, MAPDA, ANXA3, FOXB1, SLC30A2, LRP5, TMEM18, FOXH1, OSCAR, APC2, SRC, BTG1, ID4, CXCL16, TRIM58, ARL5B, CABP1, VSX2, TRIM33, NCK2, ZCCHC17, ANKRD16, GNG7, KREMEN2,
FBRS, SERGEF, ACACB, EPAS1, RAB11FIP5, HDC, HSPA1A, PPP2R5B, OTUB1, IL1R2, CNOT8, GRM4, SLC6A19, HBE1, TNFRSF1B, STUB1, BMP8B, ADCYAP1, MFRP, RASGRP2, WEE1, CHKA, SYTL3, MIA3, SET,
INSR, RNF26, GLI2, NAB2, CDKN1A, EFHD2, PRKD3, HLA-E, BCL6, IFI6, EGR1, LRRC8B, PHOSPHO1, SHKBP1, DTNB, PLEKHO1, NEUROG2, DSP, CA4, MYO18A, ULBP2, ADARB1, ITPKA, CD58, ZNF670,
TRPM2, TPM1, ANXA11, ZC3H12A, PCGF2, DDX59, TMEM109, INSL3, WIPF3, CPT1A, BTNL9, NECAB3, MIB2, TUFT1, MYO3B, HMGN1, CHST14, TESC, FAM53A, NRXN2, MSI2, SLC26A6, TNFRSF11A, SOCS2, DLGAP3,
TEAD1, AP3B2, NUP214, ELFN1, ZNHIT2, MDGA1, ETV3, MAP1A, GPD2, GIGYF1, YRDC, TRNP1, NEIL1, TSKU, ZIC2, CCDC28A, ABTB2, JAK3, CDR2, KCTD7, PIK3C2B, CEMP1, WDR47, ATP6V0B, RBM38,
MLLT6, ARVCF, GCLC, SFMBT2, RPA2, TAGLN2, KCNH2, SNCB, TMEM181, SHB, KTI12, GABRD, PRKAG1, PIK3R1, COXFA4L2, GNG8, SLC25A24, FAM20C, NRGN, IFNGR2, MCM2, GRB10, KLK15, CDK3, DPF1,
UBASH3B, MRPS25, ACBD7, PDIA4, LAMC1, AP3M2, PPP1R12C, HMX3, ITPR3, FAM43A, ZC3HAV1, CRY2, ISL2, QRFP, SP8, KCNC4, ST6GAL1, RTBDN, AMZ1, PTPRJ, DPYSL5, AGRN, WDFY4, H6PD, XPA,
LDLRAP1, CMIP, SPATA2L, ALX4, NBPF15, STAT5A, GOLGA8B, SIX5, SSBP2, CIZ1, CISD1, TRIM72, VIM, CORO6, RGS16, OR2C1, ZNF25, MTHFD1L, CAST, RHPN1, TSHZ3, MAP7D3, TNFRSF13C, SEMA4G, EPM2A,
CALCOCO1, RAPGEF1, TAF1B, ZMYND11, HK1, CPEB2, TMEM121, ZXDC, CHD7, HLF, YPEL1, NAF1, KLF13, JUN, SATB1, IKBKE, TPD52, AACS, PCOLCE, SFTPB, FAM117A, CACYBP, SYPL2, YPEL4, ITGB6,
ETV5, TXNDC5, SLC6A9, POLR2G, S100A10, AHCTF1, CD59, RALGDS, PRICKLE1, CERCAM, LIX1L, IL1R1, TBC1D2B, FGF17, BTG2, TMIE, DLGAP4, RNF34, KLHL20, SLC25A39, SPSB1, DGUOK, IL17C, SPRY4, ILDR2,
CELF4, ITPRIPL1, FAM89A, BAHD1, CHPT1, ZDHHC8, KCNQ4, BCAR1, ING2, PTCH2, KIF21B, GRID1, ACTN2, RNF7, ID1, HIVEP2, CAPN2, FZD8, CHSY1, FAS, SMO, ARAP3, GATA2, RBPMS2, TAF5L,
KCNJ4, CDK17, DUSP15, ZNF487, RCAN3, TUBGCP5, RGS2, LIF, HS6ST3, ADK, GPSM3, TP53BP2, NDUFS5, PALM3, ZNF503, CCDC6, NPPB, NFATC1, PPY, RAP1GAP, PPP1R13B, MGAT4A, SRCIN1
